# gss

Organism: Homo sapiens
Source: Harmonizome dataset GeneRIF Biological Term Annotations
Set type: biological term
Association: gene-biological term associations from literature-supported statements describing functions of genes
Measurement: association by literature curation

glutathione synthetase. Glutathione is important for a variety of biological functions, including protection of cells from oxidative damage by free radicals, detoxification of xenobiotics, and membrane transport. The protein encoded by this gene functions as a homodimer to catalyze the second step of glutathione biosynthesis, which is the ATP-dependent conversion of gamma-L-glutamyl-L-cysteine to glutathione. Defects in this gene are a cause of glutathione synthetase deficiency. [provided by RefSeq, Jul 2008] (NCBI Entrez Gene Database, 2937)

Genes (4):
BAX, GSS, PRNP, YWHAE
